non-syndromic X-linked intellectual disability 63
Rattus norvegicus, Rat Genome Database disease ontology annotations

A non-syndromic X-linked intellectual disability characterized by moderate to severe nonprogressive intellectual disability in males and moderate intellectual disability to normal intelligence in females that has material basis in heterozygous mutation in the ACSL4 gene on chromosome Xq23.

Identifier: DOID:0112050
Synonyms: ACSL4-RELATED CONDITION; ACSL4-related intellectual disability; INTELLECTUAL DISABILITY, X-LINKED 63; MRX63; MRX68; XLID63
Parent terms: is a non-syndromic X-linked intellectual disability; is a X-linked dominant disease
Evidence codes: ISO sequence orthology

Genes annotated directly (1):
- Acsl4 (acyl-CoA synthetase long-chain family member 4): ISO from CTD; ISO from OMIM; ISO from ClinVar PMID:11889465
